SLC25A37 (Homo sapiens): relations recorded in curated interaction databases

SLC25A37 interacts with ELAVL1 (BioGRID) [PMID 19322201]; HNRNPH1 (BioGRID) [PMID 26760575]; HNRNPL (BioGRID) [PMID 28611215]; PNMA3 (IntAct/BioGRID) [PMID 32296183].